Organism: Danio rerio
Source: Alliance of Genome Resources disease annotations
Evidence codes: IEA electronic annotation

Associated genes (7):
- appa (amyloid beta precursor protein a): marker via orthology, IEA based on App (Rno)
- appb (amyloid beta precursor protein b): marker via orthology, IEA based on App (Rno)
- dusp1 (dual specificity phosphatase 1): marker via orthology, IEA based on Dusp1 (Rno)
- gsk3ba (glycogen synthase kinase 3 beta, genome duplicate a): marker via orthology, IEA based on Gsk3b (Rno)
- ide (insulin degrading enzyme): marker via orthology, IEA based on IDE (Hsa)
- ngfrb (nerve growth factor receptor b): marker via orthology, IEA based on Ngfr (Rno)
- pparg (peroxisome proliferator-activated receptor gamma): marker via orthology, IEA based on Pparg (Rno)

Disease: diabetic encephalopathy
A brain disease that is characterized by functional impairment of cognition, cerebral signal conduction, neurotransmission and synaptic plasticity, and underlying structural pathology associated with diabetes.
Identifier: DOID:0050850
Synonyms: diabetic encephalopathies
Parent terms: is a Diabetes Complications; is a brain disease
